# mRNA splicing, via spliceosome

Organism: Homo sapiens
Source: Gene Ontology annotations
Aspect: biological process
Evidence codes: IBA biological aspect of ancestor; IC inferred by curator; IDA direct assay; IEA electronic annotation; IGI genetic interaction; IMP mutant phenotype; ISS sequence or structural similarity; NAS non-traceable author statement; TAS traceable author statement

The joining together of exons from one or more primary transcripts of messenger RNA (mRNA) and the excision of intron sequences, via a spliceosomal mechanism, so that mRNA consisting only of the joined exons is produced.

Genes annotated directly (167):
- SNRPG (small nuclear ribonucleoprotein polypeptide G): involved in, NAS PMID:10545122; NAS PMID:11971955; IC PMID:11991638; NAS PMID:15564372; 15 more
- U2AF2: involved in, NAS PMID:17024186; IDA PMID:1824937; NAS PMID:32343311; IC PMID:9731529
- CENATAC: involved in, IMP PMID:34009673
- DDX39B: involved in, IGI with UniProtKB:Q07478 PMID:15047853; IBA; IEA
- NKAP: involved in, NAS PMID:35705093
- SNRNP200: involved in, IC PMID:11991638; IDA PMID:29301961; NAS PMID:29360106; NAS PMID:30728453; 7 more
- LSM8: involved in, NAS PMID:11971955; IDA PMID:28781166; NAS PMID:30873189; NAS PMID:30975767; 3 more
- KIN (Kin17 DNA and RNA binding protein): involved in, NAS PMID:29360106
- PRP4K: involved in, IC PMID:11991638
- EIF4A3: involved in, IC PMID:11991638; IDA PMID:29301961; NAS PMID:29360106; NAS PMID:30728453; 2 more
- SNRPD1: involved in, NAS PMID:10545122; NAS PMID:11971955; IC PMID:11991638; NAS PMID:15564372; 13 more
- DDX39A: involved in, IGI with UniProtKB:Q07478 PMID:15047853; IBA; IEA
- WDR83: involved in, IC PMID:11991638; IDA PMID:11991638; IBA
- FAM32A: involved in, NAS PMID:35705093
- ZMAT5 (zinc finger matrin-type 5): involved in, NAS PMID:39809272
- MTREX (Mtr4 exosome RNA helicase): involved in, IC PMID:11991638
- WDR70: involved in, NAS PMID:29360106
- CDC40: involved in, IC PMID:11991638; IDA PMID:28076346; NAS PMID:29360106; NAS PMID:30728453; 4 more
- PPIH: involved in, IC PMID:9570313
- PPIL2: involved in, NAS PMID:29360106; NAS PMID:33509932
- RALY: involved in, IC PMID:11991638
- RBMX: involved in, IC PMID:11991638; IBA
- CWF19L2: involved in, NAS PMID:30728453; IMP PMID:41422678; IBA; IEA
- HNRNPH1: involved in, IC PMID:11991638
- SF3B4: involved in, IDA PMID:27720643; IDA PMID:29360106; NAS PMID:29360106; NAS PMID:30975767; 8 more
- ZNF830: involved in, IDA PMID:25599396
- SYF2: involved in, IC PMID:11991638; IDA PMID:28076346; NAS PMID:29360106; NAS PMID:30728453; 1 more
- SNRPF: involved in, NAS PMID:10545122; NAS PMID:11971955; IC PMID:11991638; NAS PMID:15564372; 15 more
- SNRNP27: involved in, NAS PMID:30975767
- LSM7: involved in, NAS PMID:11971955; IDA PMID:28781166; NAS PMID:30873189; NAS PMID:30975767; 2 more
- LSM3: acts upstream of or within, IDA PMID:10369684; IDA PMID:10523320 | involved in, NAS PMID:11971955; IC PMID:11991638; IDA PMID:28781166; NAS PMID:30873189; 4 more
- SF3B6: involved in, IDA PMID:27720643; NAS PMID:29360106; NAS PMID:30975767; NAS PMID:31744343; 5 more
- GEMIN6 (gem nuclear organelle associated protein 6): involved in, TAS PMID:11748230
- SART3: involved in, NAS PMID:11971955; IDA PMID:15314151; NAS PMID:30975767; NAS PMID:32518066; 1 more
- XAB2: involved in, IC PMID:11991638; IDA PMID:25599396; IDA PMID:28076346; NAS PMID:29360106; 4 more
- LSM4: involved in, NAS PMID:11971955; IDA PMID:28781166; NAS PMID:30873189; NAS PMID:30975767; 2 more
- LSM5 (LSM5 homolog, U6 small nuclear RNA and mRNA degradation associated): involved in, NAS PMID:11971955; IDA PMID:28781166; NAS PMID:30873189; NAS PMID:30975767; 2 more
- ZMAT2 (zinc finger matrin-type 2): involved in, IDA PMID:28781166; IEA; IBA
- EFTUD2: involved in, IDA PMID:28076346; NAS PMID:29360106; NAS PMID:30728453; NAS PMID:30975767; 4 more
- LSM6: involved in, NAS PMID:11971955; IDA PMID:28781166; NAS PMID:30873189; NAS PMID:30975767; 3 more
- ARMC7: involved in, NAS PMID:33509932
- GEMIN5: involved in, TAS PMID:11714716
- CACTIN: involved in, IC PMID:11991638; IMP PMID:28062851; NAS PMID:35705093
- CRNKL1: involved in, IC PMID:11991638; IDA PMID:28076346; NAS PMID:29360106; NAS PMID:30728453; 4 more
- RNPC3: involved in, NAS PMID:39809272; IBA
- SNRNP40: involved in, IC PMID:11991638; NAS PMID:29360106; NAS PMID:30728453; NAS PMID:30975767; 3 more
- RBM22: involved in, IC PMID:11991638; NAS PMID:29360106; NAS PMID:30728453; NAS PMID:35705093
- CIRSR: involved in, NAS PMID:29360106
- PPWD1: involved in, IC PMID:11991638; NAS PMID:29360106
- HNRNPR: involved in, IC PMID:11991638; IEA
- TRA2A: involved in, IDA PMID:9546399; IBA
- PPIL1: involved in, IC PMID:11991638; IDA PMID:28076346; NAS PMID:29360106; NAS PMID:30728453; 3 more
- HNRNPF: involved in, IC PMID:11991638
- SNRPA1: involved in, IC PMID:11991638; IDA PMID:28076346; IDA PMID:28781166; NAS PMID:29360106; 9 more
- SNRPB2: involved in, IC PMID:11991638; IDA PMID:28076346; IDA PMID:28781166; NAS PMID:29360106; 9 more
- HNRNPK: involved in, IC PMID:11991638
- ZRSR2: involved in, NAS PMID:39809272; IMP PMID:9237760; IEA; IBA
- SNRPC: involved in, NAS PMID:33677607; IDA PMID:8972845; IEA
- GPKOW: involved in, IMP PMID:25296192; NAS PMID:33509932; IEA; IBA
- PRPF6: involved in, IC PMID:10788320; IC PMID:11991638; IC PMID:15257298; IDA PMID:21549338; 5 more
- PPIE: involved in, IC PMID:11991638; IDA PMID:25599396; IDA PMID:28076346; NAS PMID:29360106; 3 more
- SRSF1: involved in, IC PMID:11991638
- RSRC1: involved in, IDA PMID:15798186; IEA
- RBM42: involved in, NAS PMID:30975767
- NCBP1: involved in, NAS PMID:23793891
- SNRNP48: involved in, NAS PMID:39809272
- SF3B2: involved in, IC PMID:11991638; IDA PMID:27720643; IDA PMID:29360106; NAS PMID:29360106; 9 more
- TFIP11: involved in, IC PMID:11991638; IEA
- PRPF38A: involved in, IMP PMID:26673105; IDA PMID:28781166; IBA
- DDX23: involved in, IC PMID:11991638; NAS PMID:30975767; NAS PMID:38467877; TAS; 2 more
- HNRNPM: involved in, IC PMID:11991638; IC PMID:9731529
- HSPA8: involved in, NAS PMID:23742842
- SF3B3: involved in, IC PMID:11991638; IDA PMID:27720643; IDA PMID:28781166; IDA PMID:29360106; 9 more
- CWC22: involved in, IC PMID:11991638; IDA PMID:29360106; NAS PMID:29360106; NAS PMID:30728453; 2 more
- SF3B1: acts upstream of or within, IDA PMID:11252167 | involved in, IC PMID:11991638; IDA PMID:27720643; IDA PMID:28781166; IDA PMID:29360106; 11 more
- CTNNBL1: involved in, NAS PMID:23742842; IBA
- HNRNPH3: involved in, NAS PMID:10858537
- BUD13: involved in, IDA PMID:29360106; NAS PMID:29360106; NAS PMID:31744343; NAS PMID:33509932; 4 more
- YJU2: involved in, NAS PMID:29360106; IEA
- DDX46: involved in, NAS PMID:31744343; IDA PMID:32494006; IDA PMID:34822310; IDA PMID:36797247; 3 more
- SNW1 (SNW domain containing 1): involved in, IC PMID:11991638; IDA PMID:15194481; IDA PMID:28076346; NAS PMID:29360106; 4 more
- USP39: involved in, IDA PMID:11350945; NAS PMID:30975767
- TXNL4A: involved in, IDA PMID:28781166; NAS PMID:30975767; IEA; IBA
- TRA2B: involved in, IDA PMID:9546399; IBA
- PPIL4: involved in, NAS PMID:29360106
- ZCCHC8: involved in, IC PMID:11991638
- SNRNP25: involved in, NAS PMID:39809272; IEA
- HNRNPA3: involved in, IC PMID:11991638; IBA
- SMU1: involved in, IDA PMID:28781166; IEA
- ZCRB1: involved in, NAS PMID:39809272; IEA; IBA
- DHX38: involved in, IC PMID:11991638; NAS PMID:29360106; IDA PMID:9524131; TAS; 2 more
- SNRNP70: involved in, NAS PMID:33677607; IDA PMID:9531537; IC PMID:9731529; IBA
- HNRNPA1: involved in, IC PMID:11991638; IC PMID:9731529; IBA
- RBM48: involved in, NAS PMID:33509932; IBA
- MAGOH: involved in, IC PMID:11991638; NAS PMID:29360106; NAS PMID:30728453; NAS PMID:35705093
- LSM2: involved in, NAS PMID:11971955; IC PMID:11991638; IDA PMID:28781166; NAS PMID:30873189; 3 more
- DDX5: involved in, IC PMID:11991638
- GEMIN7: involved in, TAS PMID:12065586
- DHX35 (DEAH-box helicase 35): involved in, IC PMID:11991638
- SNRPB: involved in, NAS PMID:10545122; NAS PMID:11971955; IC PMID:11991638; NAS PMID:15564372; 15 more
- SNU13: involved in, NAS PMID:10545122; NAS PMID:11971955; IDA PMID:28781166; NAS PMID:30975767; 2 more
- PRPF31: acts upstream of or within, IDA PMID:11867543 | involved in, NAS PMID:11971955; IC PMID:15257298; IDA PMID:28781166; NAS PMID:30975767; 2 more
- CWC25: involved in, IDA PMID:29301961; NAS PMID:29360106; IBA
- SNIP1: involved in, IDA PMID:29360106; NAS PMID:29360106; NAS PMID:31744343; NAS PMID:33509932; 2 more
- DHX8: involved in, IC PMID:11991638; IDA PMID:28076346; NAS PMID:30728453; NAS PMID:35705093; 3 more
- PPIL3: involved in, IC PMID:11991638
- HNRNPA2B1: involved in, IC PMID:11991638; IMP PMID:26321680; IC PMID:9731529; IBA
- SRRM2: involved in, IC PMID:11991638; IDA PMID:28076346; NAS PMID:29360106; NAS PMID:30728453; 2 more
- PRPF4 (pre-mRNA splicing tri-snRNP complex factor PRPF4): involved in, NAS PMID:10545122; NAS PMID:11971955; IDA PMID:28781166; NAS PMID:30975767; 2 more
- ESS2 (ess-2 spliceosome associated protein): involved in, IC PMID:11991638; IMP PMID:34694367
- DHX15: involved in, NAS PMID:30728453; TAS
- CWC15: involved in, IC PMID:11991638; NAS PMID:23742842; IDA PMID:28076346; NAS PMID:29360106; 5 more
- SF3B5: involved in, IDA PMID:27720643; IDA PMID:28781166; IDA PMID:29360106; NAS PMID:29360106; 9 more
- HNRNPU: involved in, IC PMID:11991638
- MFAP1: involved in, IDA PMID:28781166; IBA
- SF1: involved in, NAS PMID:17024186; IC PMID:9731529
- CRIPT: involved in, NAS PMID:33509932
- RBM8A: involved in, IC PMID:11991638; IDA PMID:29301961; NAS PMID:29360106; NAS PMID:30728453; 1 more
- SRRM1: involved in, IC PMID:11991638; NAS PMID:29360106; NAS PMID:33509932
- CWC27: involved in, IC PMID:11991638; IC PMID:29360106; NAS PMID:29360106; NAS PMID:33509932
- METTL3: involved in, IMP PMID:25719671; IMP PMID:26321680
- BCAS2: involved in, NAS PMID:23742842; IDA PMID:28076346; NAS PMID:29360106; NAS PMID:30728453; 1 more
- GPATCH1 (G-patch domain containing 1): involved in, IC PMID:11991638
- SART1: involved in, IC PMID:11991638; IDA PMID:28781166; NAS PMID:30975767; IEA
- SF3A2: involved in, IC PMID:11991638; NAS PMID:21349847; IDA PMID:29360106; NAS PMID:29360106; 6 more
- PRPF19: involved in, IC PMID:11991638; IDA PMID:20176811; NAS PMID:23742842; NAS PMID:29360106; 4 more
- ISY1 (ISY1 spliceosome associated protein): involved in, IC PMID:11991638; IDA PMID:25599396; IDA PMID:29301961; NAS PMID:29360106
- HTATSF1: involved in, NAS PMID:31744343; IDA PMID:32494006; IDA PMID:34822310; IDA PMID:36797247; 1 more
- MAGOHB: involved in, IDA PMID:28502770
- SYNCRIP: involved in, IC PMID:11991638; IEA
- SNRPA: involved in, NAS PMID:33677607; IC PMID:9731529; IBA
- SNRPD3: involved in, NAS PMID:10545122; NAS PMID:11971955; IC PMID:11991638; NAS PMID:15564372; 13 more
- NCBP2: involved in, NAS PMID:23793891; IBA
- DHX16: involved in, IMP PMID:20423332; IMP PMID:25296192; IDA PMID:29360106; NAS PMID:29360106; 3 more
- USP49: involved in, IMP PMID:23824326
- PABPC1: involved in, IC PMID:11991638
- PDCD7: involved in, NAS PMID:39809272
- SF3A3: involved in, IC PMID:11991638; NAS PMID:21349847; IDA PMID:29360106; NAS PMID:29360106; 7 more
- PRPF3: involved in, NAS PMID:10545122; NAS PMID:11971955; IDA PMID:28781166; NAS PMID:30975767; 4 more
- METTL14: involved in, IMP PMID:25719671
- SRSF10: involved in, IDA PMID:9774382
- RNF113A: involved in, IDA PMID:29360106; NAS PMID:29360106; NAS PMID:33509932; IBA
- SLU7: involved in, IC PMID:11991638; NAS PMID:30728453; NAS PMID:35705093; IEA
- PNN: involved in, IC PMID:11991638
- HNRNPC: involved in, IC PMID:11991638; IMP PMID:25719671; IC PMID:9731529
- SF3A1: involved in, IDA PMID:10882114; IC PMID:11991638; NAS PMID:21349847; IDA PMID:29360106; 6 more
- AQR: involved in, IC PMID:11991638; IDA PMID:25599396; IDA PMID:28076346; NAS PMID:29360106; 3 more
- PSME3IP1: involved in, NAS PMID:35705093
- U2AF1: involved in, IC PMID:11991638; NAS PMID:32343311; IC PMID:9731529; IEA; 1 more
- SCNM1: involved in, NAS PMID:33509932; NAS PMID:39809272
- WBP4: involved in, IDA PMID:28781166; IEA
- DDX41: involved in, IC PMID:11991638; IMP PMID:25920683; IEA; IBA
- PRPF8: involved in, IC PMID:11991638; IDA PMID:28781166; IDA PMID:29301961; NAS PMID:29360106; 6 more
- SNRPE: involved in, NAS PMID:10545122; NAS PMID:11971955; IC PMID:11991638; NAS PMID:15564372; 14 more
- FRG1: involved in, IC PMID:11991638; NAS PMID:29360106
- CD2BP2: involved in, NAS PMID:38467877
- CASC3: involved in, IDA PMID:29301961; NAS PMID:29360106; NAS PMID:30728453; NAS PMID:35705093; 1 more
- SNRNP35: involved in, NAS PMID:39809272; IBA
- CDC5L: involved in, IC PMID:11991638; NAS PMID:23742842; IDA PMID:28076346; NAS PMID:29360106; 5 more
- SNRPD2: involved in, NAS PMID:10545122; NAS PMID:11971955; IC PMID:11991638; NAS PMID:15564372; 14 more
- PLRG1: involved in, IC PMID:11991638; NAS PMID:23742842; IDA PMID:28076346; NAS PMID:29360106; 5 more
- PRKRIP1: involved in, NAS PMID:30728453; NAS PMID:35705093
- IK: involved in, IDA PMID:28781166; IBA
- RBMX2: involved in, IDA PMID:29360106; NAS PMID:29360106; NAS PMID:31744343; NAS PMID:33509932; 3 more
- PHF5A: involved in, IDA PMID:12234937; IDA PMID:27720643; IDA PMID:29360106; NAS PMID:29360106; 8 more
- BUD31: involved in, IDA PMID:28076346; NAS PMID:29360106; NAS PMID:30728453; NAS PMID:35705093; 1 more
- FRA10AC1: involved in, IMP PMID:34694367

Genes annotated directly: involved in, IBA (35):
- RNPS1 (RNA binding protein with serine rich domain 1)
- DBR1 (debranching RNA lariats 1)
- RBMY1B (RNA binding motif protein Y-linked family 1 member B)
- RBMY1F (RNA binding motif protein Y-linked family 1 member F)
- RBMXL2 (RBMX like 2)
- RBM3 (RNA binding motif protein 3)
- NUCLEOLIN (nucleolin multifunctional protein)
- RBM10 (RNA binding motif protein 10)
- YTHDC1 (YTH N6-methyladenosine RNA binding protein C1)
- NCBP2L (nuclear cap binding protein subunit 2 like)
- PRPF40B (pre-mRNA processing factor 40B)
- C9orf78 (chromosome 9 open reading frame 78)
- RBMXL3 (RBMX like 3)
- CWF19L1 (CWF19 like cell cycle control factor 1)
- RBMXL1 (RBMX like 1)
- HNRNPA1L2 (heterogeneous nuclear ribonucleoprotein A1 like 2)
- RBM6 (RNA binding motif protein 6)
- HNRNPA1L3 (heterogeneous nuclear ribonucleoprotein A1 like 3)
- DHX40 (DEAH-box helicase 40)
- RBM5 (RNA binding motif protein 5)
- RBM44 (RNA binding motif protein 44)
- RBMY1C (RNA binding motif protein Y-linked family 1 member C)
- CIRBP (cold inducible RNA binding protein)
- RBM41 (RNA binding motif protein 41)
- RBMY1D (RNA binding motif protein Y-linked family 1 member D)
- UBL5 (ubiquitin like 5)
- RNF113B (ring finger protein 113B)
- SNRPN (small nuclear ribonucleoprotein polypeptide N)
- METTL16 (methyltransferase 16, RNA N6-adenosine)
- PRPF40A (pre-mRNA processing factor 40A)
- PRPF38B (pre-mRNA processing factor 38B)
- RBMY1A1 (RNA binding motif protein Y-linked family 1 member A1)
- RBMY1E (RNA binding motif protein Y-linked family 1 member E)
- NOVA2 (NOVA alternative splicing regulator 2)
- NOVA1 (NOVA alternative splicing regulator 1)

Genes annotated directly: involved in, IEA; IBA (5):
GCFC2, SNRPGP15, TXNL4B, U2AF1L4, ZRSR2P1

Genes annotated directly: involved in, IEA (5):
STRAP, RBM14, PAXBP1, YJU2B, CELF4

Shown not to apply (1):
- METTL3 : involved in, ISS

Complexes and other annotated entities (38):
- Retention and splicing complex: involved in, NAS PMID:39068178
- Minor Spliceosomal B-act complex: involved in, NAS PMID:33509932
- U2 small nuclear ribonucleoprotein complex: involved in, NAS PMID:31744343
- U11 small nuclear ribonucleoprotein complex: involved in, NAS PMID:39809272
- Sm complex: involved in, NAS PMID:15564372
- Major Spliceosomal B-act-I complex: involved in, NAS PMID:29360106
- LSM2-8 complex: involved in, NAS PMID:30873189
- Intron-binding complex: involved in, IDA PMID:25599396
- U5 small nuclear ribonucleoprotein complete complex: involved in, NAS PMID:38467877
- Major Spliceosomal B-act-IV complex: involved in, NAS PMID:29360106
- U12 small nuclear ribonucleoprotein complex: involved in, NAS PMID:39809272
- U1 small nuclear ribonucleoprotein complex: involved in, NAS PMID:33677607
- Major Spliceosomal B complex: involved in, NAS PMID:30975767
- Major Spliceosomal C complex: involved in, NAS PMID:29360106
- Major Spliceosomal C* complex: involved in, NAS PMID:35705093
- U4atac small nuclear ribonucleoprotein complex: involved in, NAS PMID:10545122
- U4atac/U6atac small nuclear ribonucleoprotein complex: involved in, NAS PMID:11971955
- Intron Lariat Spliceosome, type 2 complex: involved in, NAS PMID:30728453
- Major Spliceosomal Pre-B-act complex: involved in, NAS PMID:29360106
- SF3B complex: involved in, IDA PMID:27720643
- U4 small nuclear ribonucleoprotein complex: involved in, NAS PMID:39068178
- Intron Lariat Spliceosome, type 1 complex: involved in, NAS PMID:30728453
- Major Post-catalytic P Spliceosome complex: involved in, NAS PMID:30728453
- Major Spliceosomal B-act-III complex: involved in, NAS PMID:29360106
- Major Spliceosomal Post-B-act complex: involved in, NAS PMID:29360106
- U6 small nuclear ribonucleoprotein complex: involved in, NAS PMID:32518066
- Major Spliceosomal B-act-II complex: involved in, NAS PMID:29360106
- U2 small nuclear ribonucleoprotein auxiliary factor complex: involved in, NAS PMID:32343311
- SF1-U2AF65 splicing factor complex: involved in, NAS PMID:17024186
- NineTeen Core complex: involved in, NAS PMID:23742842
- Major Spliceosomal Pre-C*-I complex: involved in, NAS PMID:35705093
- U11/U12 di-small nuclear ribonucleoprotein complex: involved in, NAS PMID:39809272
- U4/U6 small nuclear ribonucleoprotein complex: involved in, NAS PMID:30975767
- SF3A complex: involved in, NAS PMID:21349847
- U4/U6.U5 small nuclear ribonucleoprotein complex: involved in, NAS PMID:30975767
- Nuclear cap-binding complex: involved in, NAS PMID:23793891
- Major Spliceosomal Pre-C*-II complex: involved in, NAS PMID:35705093
- U6atac small nuclear ribonucleoprotein complex: involved in, NAS PMID:32518066

Further genes annotated to more specific terms (119):
LOC124904137, CYP1B1-AS1, DNAJC17, Homo sapiens (human) non-protein coding lnc-HM13-3:1, LINC03126, SETX, DDX1, CCDC12, LOC105375683, RNVU1-30, CELF2, Homo sapiens (human) HSALNT0290307, TTTY14, Homo sapiens (human) novel transcript, Homo sapiens (human) novel transcript, antisense to SNX6, Homo sapiens (human) HSALNT0143440, CDK13, LOC105377596, LOC100128988, GEMIN2, SRSF5, SRPK3, LINC00869, C1RL-AS1, ATP1A1-AS1,
WDR77, CELF3, SCAF11, LOC124903091, CELF6, LOC100132062, LOC105370449, DDX20, USP2-AS1, Homo sapiens (human) HSALNT0001803, Homo sapiens (human) RNA, U11 small nuclear, Homo sapiens (human) HSALNT0278423, DDX17, GEMIN8, CELF1, DDX42, CLASRP, LOC107984784, Homo sapiens (human) ncRNA, SRPK2, NOL3, PVT1, ILF3, LINC00265, LOC124906376,
QKI, SFSWAP, CLNS1A, SFPQ, GEMIN4, COIL, TGS1, Homo sapiens (human) non-protein coding lnc-SERHL2-4:1, KHDC4, HNRNPUL1, LOC124903931, PSIP1, LOC124905314, ZC3H14, LOC105378690, LOC124904613, RSRP1, LINC00910, TAF12-DT, LOC124904972, SDE2, LOC124902190, USP4, LOC124906134, LUC7L2,
Homo sapiens (human) HSALNT0290304, AAR2, LUC7L3, RBM20, Homo sapiens (human) non-coding RNA, PRMT7, BCLAF3, LINC01138, PRPF18, DHX9, RBM17, SRSF6, LINC00471, LOC124904135, Homo sapiens (human) HSALNT0098818, LOC107986528, Homo sapiens (human) HSALNT0290308, PQBP1, CELF5, Homo sapiens (human) HSALNT0001802, PRMT5, LOC105370088, PUF60, Homo sapiens (human) non-protein coding lnc-SERHL2-4:2, LOC107986337,
WEE2-AS1, ENO1-AS1, SRSF12, SRSF9, Homo sapiens (human) HSALNT0209346, TSSC4, Homo sapiens (human) RNA, U12 small nuclear, SRPK1, LINC01780, LOC105370614, DCPS, LINC02580, LUC7L, SMN1, HNRNPUL2, Homo sapiens (human) HSALNT0290310, PRPF39, Homo sapiens (human) HSALNT0290309, OVAAL

Identifier: GO:0000398
Synonyms: nuclear mRNA splicing, via spliceosome
Parent terms: is a RNA splicing, via transesterification reactions with bulged adenosine as nucleophile; is a mRNA processing
Child terms with annotated genes: spliceosomal complex assembly (107); mRNA trans splicing, via spliceosome (32); alternative mRNA splicing, via spliceosome (24); spliceosomal snRNP assembly (103); spliceosomal complex disassembly (2); spliceosomal conformational changes to generate catalytic conformation (39); mRNA cis splicing, via spliceosome (54); spliceosome-depend formation of circular RNA (4)
